Relations of Homo sapiens SAP30L-AS1 in curated interaction databases, through Pathway Commons

SAP30L-AS1 interacts with TRIM25 (BioGRID) [PMID 29117863].